Gene list: regulation of megakaryocyte differentiation
Species: Homo sapiens
Database: Harmonizome dataset GO Biological Process Annotations 2025
Description: Any process that modulates the frequency, rate or extent of megakaryocyte differentiation. (Gene Ontology, GO_0045652)
Link: http://amigo.geneontology.org/amigo/term/GO:0045652
Set type: biological process
Association: gene-biological process associations from curated gene annotations
Measurement: association by literature curation

Genes (20):
ZNF16, RBM15, RAB7B, PITHD1, MTURN, THPO, HMGB2, L3MBTL1, CIB1, SCIN, PRMT1, H4C15, FAXDC2, TESC, PRMT6, PF4, MEF2C, EIF6, MYB, CNOT4
